Organism: Homo sapiens
Source: miEAA, miRWalk GO mature

microRNAs (18):
- hsa-let-7e-5p
- hsa-miR-1180-3p
- hsa-miR-1226-3p
- hsa-miR-124-3p
- hsa-miR-132-3p
- hsa-miR-183-5p
- hsa-miR-186-5p
- hsa-miR-18a-5p
- hsa-miR-196b-5p
- hsa-miR-23b-3p
- hsa-miR-296-3p
- hsa-miR-29b-3p
- hsa-miR-30c-2-3p
- hsa-miR-324-3p
- hsa-miR-324-5p
- hsa-miR-744-5p
- hsa-miR-877-3p
- hsa-miR-877-5p

microRNA set: GO0008200 ion channel inhibitor activity
